Organism: Sus scrofa
Source: Gene Ontology annotations
Aspect: biological process
Evidence codes: IEA electronic annotation

Genes annotated directly: involved in, IEA (4):
- BMP7 (bone morphogenetic protein 7)
- DLL4 (delta like canonical Notch ligand 4)
- TBX20 (T-box transcription factor 20)
- NOTCH1 (notch receptor 1)

Further genes annotated to more specific terms (1):
- FLRT3 (fibronectin leucine rich transmembrane protein 3)

GO term: pericardium morphogenesis
The process in which the anatomical structure of the pericardium is generated and organized.
Identifier: GO:0003344
Parent terms: is a morphogenesis of an epithelial sheet; is a embryonic morphogenesis; part of pericardium development
Child terms with annotated genes: proepicardium cell migration involved in pericardium morphogenesis (1)
